Organism: Homo sapiens
Source: Harmonizome dataset HMDB Metabolites of Enzymes
Set type: metabolite
Association: protein-metabolite associations by manual literature curation
Measurement: association by literature curation

Genes (11):
ADH1A, ADH1B, ADH1C, ADH4, ADH5, ADH6, ADH7, ALDH1A3, ALDH3A1, ALDH3B1, ALDH3B2

Set: 3-Carbamoyl-2-phenylpropionaldehyde
A phenylacetaldehyde that has formula C10H11NO3. (Chemical Entities of Biological Interest Ontology, CHEBI_80586)
Link: http://www.hmdb.ca/metabolites/HMDB60366
